GO Molecular Function Annotations 2015
Organism: Homo sapiens
Source: Harmonizome

n-acetylgalactosamine 4-o-sulfotransferase activity: CHST11, CHST13, CHST14, CHST8, CHST9
  Catalysis of the reaction: 3'-phosphoadenosine 5'-phosphosulfate + N-acetyl-D-galactosamine = adenosine 3',5'-bisphosphate + N-acetyl-D-galactosamine 4-sulfate. (Gene Ontology, GO_0001537)
arachidonate-coa ligase activity: ACSL4
  Catalysis of the reaction: arachidonate + ATP + CoA = AMP + arachidonoyl-CoA + diphosphate + H(+). (Gene Ontology, GO_0047676)
kynurenine 3-monooxygenase activity: KMO
  Catalysis of the reaction: L-kynurenine + H(+) + NADPH + O(2) = 3-hydroxy-L-kynurenine + H(2)O + NADP(+). (Gene Ontology, GO_0004502)
glycogenin glucosyltransferase activity: GYG1, GYG2
  Catalysis of the reaction: UDP-glucose + glycogenin = UDP + glucosylglycogenin. (Gene Ontology, GO_0008466)
apolipoprotein receptor activity: ABCA1, ABCA7
  Combining with an apolipoprotein to initiate a change in cell activity. (Gene Ontology, GO_0030226)
amino-acid racemase activity: L3HYPDH, SRR
  Catalysis of the reaction: an L-amino acid = a D-amino acid. (Gene Ontology, GO_0047661)
glutamate-trna ligase activity: EARS2, EPRS1
  Catalysis of the reaction: ATP + L-glutamate + tRNA(Glu) = AMP + diphosphate + L-glutamyl-tRNA(Glu). (Gene Ontology, GO_0004818)
proline-trna ligase activity: EPRS1, PARS2
  Catalysis of the reaction: ATP + L-proline + tRNA(Pro) = AMP + diphosphate + L-prolyl-tRNA(Pro). (Gene Ontology, GO_0004827)
lithocholic acid receptor activity: VDR
  Combining with lithocholic acid and transmitting the signal to initiate a change in cell activity. (Gene Ontology, GO_0038186)
inositol 1,4,5-trisphosphate-sensitive calcium-release channel activity: ITPR1, ITPR2, ITPR3
  Catalysis of the transmembrane transfer of a calcium ion by a channel that opens when inositol 1,4,5-trisphosphate (IP3) has been bound by the channel complex or one of its constituent parts. (Gene Ontology, GO_0005220)
ornithine decarboxylase regulator activity: AZIN1, AZIN2, OAZ1, OAZ2, OAZ3, PRLR
  Modulation of the activity of the enzyme ornithine decarboxylase. (Gene Ontology, GO_0042979)
alpha-1,3-galactosyltransferase activity: A3GALT2
  Catalysis of the transfer of a galactose residue from a donor molecule, such as GDP-galactose or UDP-galactose, to an oligosaccharide, forming an alpha-(1->3) linkage. (Gene Ontology, GO_0001962)
squalene monooxygenase activity: SQLE
  Catalysis of the reaction: H(+) + NADPH + O(2) + squalene = (S)-2,3-epoxysqualene + H(2)O + NADP(+). (Gene Ontology, GO_0004506)
histidine-trna ligase activity: HARS1, HARS2
  Catalysis of the reaction: ATP + L-histidine + tRNA(His) = AMP + diphosphate + L-histidyl-tRNA(His). (Gene Ontology, GO_0004821)
formimidoyltransferase activity: FTCD
  Catalysis of the transfer of a formimino group from 5-formimidoyltetrahydrofolate to an acceptor molecule such as an amino acid. (Gene Ontology, GO_0030407)
ccr4 chemokine receptor binding: CCL17, CCL5
  Interacting selectively and non-covalently with a CCR4 chemokine receptor. (Gene Ontology, GO_0031729)
n,n-dimethylaniline monooxygenase activity: FMO1, FMO2, FMO3, FMO4, FMO5
  Catalysis of the reaction: N,N-dimethylaniline + NADPH + H+ + O2 = N,N-dimethylaniline N-oxide + NADP+ + H2O. (Gene Ontology, GO_0004499)
xylosylprotein 4-beta-galactosyltransferase activity: B4GALT7
  Catalysis of the reaction: UDP-galactose + O-beta-D-xylosylprotein = UDP + 4-beta-D-galactosyl-O-beta-D-xylosylprotein. (Gene Ontology, GO_0046525)
pyrimidine deoxyribonucleotide binding: DCTPP1
  Interacting selectively and non-covalently with a pyrimidine deoxyribonucleotide, any compound consisting of a pyrimidine deoxyribonucleoside that is esterified with (ortho)phosphate or an oligophosphate at any hydroxyl group on the deoxyribose moiety. (Gene Ontology, GO_0032556)
aralkylamine n-acetyltransferase activity: AANAT
  Catalysis of the reaction: acetyl-CoA + an aralkylamine = CoA + an N-acetylaralkylamine. (Gene Ontology, GO_0004059)
(r)-limonene 6-monooxygenase activity: CYP2C19, CYP2C9
  Catalysis of the reaction: (4R)-limonene + H+ + NADPH + O2 = (1R,5S)-carveol + H2O + NADP+. (Gene Ontology, GO_0052741)
[heparan sulfate]-glucosamine 3-sulfotransferase 1 activity: HS3ST1, HS3ST3B1, HS3ST4, HS3ST5
  Catalysis of the reaction: 3'-phosphoadenylyl sulfate + [heparan sulfate]-glucosamine = adenosine 3',5'-bisphosphate + [heparan sulfate]-glucosamine 3-sulfate. The [heparan sulfate]-glucosamine 3-sulfate has a substrate consensus sequence of Glc(N2S>NAc)+/-6S GlcA GlcN2S*+/-6S GlcA>IdoA+/-2S Glc(N2S/NAc)+/-6S. (Gene Ontology, GO_0008467)
stearoyl-coa 9-desaturase activity: FADS2, SCD, SCD5
  Catalysis of the reaction: stearoyl-CoA + 2 ferrocytochrome b5 + O2 + 2 H+ = oleoyl-CoA + 2 ferricytochrome b5 + H2O. (Gene Ontology, GO_0004768)
melanocyte-stimulating hormone receptor activity: MC1R, MC3R, MC4R
  Combining with melanocyte-stimulating hormone to initiate a change in cell activity. (Gene Ontology, GO_0004980)
2-methylcitrate dehydratase activity: ACOD1
  Catalysis of the reaction: (2S,3S)-2-methylcitrate = cis-2-methylaconitate + H(2)O. (Gene Ontology, GO_0047547)
flap endonuclease activity: DNA2, EXO1, FAN1, FEN1, MUS81, SLX4
  Catalysis of the cleavage of a flap structure in DNA, but not other DNA structures; processes the ends of Okazaki fragments in lagging strand DNA synthesis. (Gene Ontology, GO_0048256)
dynorphin receptor activity: OPRK1
  Combining with a dynorphin peptide, and transmitting the signal across the membrane by activating an associated G-protein. Dynorphin is any opioid peptide that is generated by cleavage of the precursor protein prodynorphin. (Gene Ontology, GO_0038048)
acyloxyacyl hydrolase activity: AOAH
  Catalysis of the reaction: 3-(acyloxy)acyl group of bacterial toxin = 3-hydroxyacyl group of bacterial toxin + a fatty acid. (Gene Ontology, GO_0050528)
nicotinate-nucleotide diphosphorylase (carboxylating) activity: NAMPT, NAPRT, QPRT
  Catalysis of the reaction: CO(2) + diphosphate + nicotinate D-ribonucleotide = 5-phospho-alpha-D-ribose 1-diphosphate + 2 H(+) + quinolinate. (Gene Ontology, GO_0004514)
interleukin-23 receptor activity: IL12RB1, IL23R
  Combining with interleukin-23 and transmitting the signal from one side of the membrane to the other to initiate a change in cell activity. (Gene Ontology, GO_0042020)
